microRNA: hsa-miR-181c-3p
Species: Homo sapiens
Database: DIANA-TarBase v9

Targets supported by HITS-CLIP (458):
PURB SMCHD1 TPP2 PLCB1 NCAM1 PTPN4 NFAT5 GBA1 PKP4 WDR44 TET2 USP34 ARHGAP11A-SCG5 ENSG00000255330 PSMC5 YBX2 LATS1 ENO1 LRP6 TTYH3 PSMC2 SYNRG SP4 ZCCHC12 TOP2B
CLIP4 CAMK4 SNTG1 RANBP6 UBXN4 SBNO1 MACF1 DGUOK WDR6 FUBP3 SETX YEATS2 DNAJB14 PDE4DIP UNC13C LAPTM4A SNX30 REV3L C5orf24 SUOX AHCTF1 GMPPA PALM2AKAP2 SFT2D2 HSPD1
TNPO3 GNB4 EMSY CALU ABI2 UBTD2 TANK NEGR1 DYNC1I2 CAPN7 PTDSS1 BIVM CDK6 OLFM1 ASXL1 P3R3URF-PIK3R3 HMGXB4 CAMSAP2 XIRP1 CCNY PHF20L1 LRIG2 PRRC2C CNBP SORL1
CRYBG3 ZNF654 ESPL1 KIFAP3 TUNAR EIF4A2 NUMBL ENSG00000285238 ILF3 VCAN MYEF2 NRXN3 DYNC1I1 PEA15 WBP11 BCOR XPO5 PIK3R3 ARHGAP11A TJP1 CNTNAP2 YY1 NLGN1 SRP54 SPRY2
YTHDC2 BIRC6 HIVEP2 VLDLR ERCC6L2 SPRED2 L3MBTL3 GALNT2 NUFIP2 SOX4 TLCD4 ATP6V1A SMIM19 AQR ATRAID RCOR1 RUSC1 PM20D2 KRR1 YPEL5 ENSG00000285897 NPC2 KATNA1 SLC35C1 PDZD2
TMX1 MAP4K5 SPRED1 RPAP3 HEBP1 ACADVL SIN3A C1QBP NAP1L1 LRRC1 MTREX SMAP1 PEBP1 INSYN2B SESN3 SNRPC ICMT ZNF503 WDFY3 USP14 CAPRIN1 PTPRF CHUK MID1 MARCHF7
PHF10 PRKAR2B FN1 LAMB2 NDUFS5 USP28 KIAA0408 ANKRD17 EIF3L NUP133 DGCR8 FAM20C PDHX SUMF1 PPP1R12A MCM10 WAPL GOSR1 ZNF148 CORO7 CNTN1 EIF4G3 CRISPLD1 ATP5MC3 MYCBP2
TMEM25 EXOC3 EIF4G2 RBPJ UBE4B LRRCC1 ZFR NFATC2 GABRA5 TENM4 IKZF5 ZMYM2 COMMD7 FAT1 RAD51D TM9SF3 HLTF DARS2 CREBRF YME1L1 NUMB FOXO3 NDFIP1 SALL3 CDKL2
RPTOR ARHGEF25 SP1 SMARCA5 CRPPA USP10 PPP2R5D DMD CCND2 PIEZO1 ATRN DNAJC16 TMEM135 SH2D4A TRIM37 PSEN1 DSEL NEO1 PRPF39 SVEP1 RORB GBF1 ENSG00000284952 SCCPDH RNF11
ROCK1 TUT4 FLRT2 DAB2 NCK1 NF1 ENSG00000267618 CCT4 DLG5 PRKX LYPD5 AMPH RDH14 CCNYL1 NUAK1 FRMD5 UBR4 ENSG00000285713 TTN CDC123 MMACHC CUL4B SP3 PCM1 OGT
ATXN1 RPS6KA3 G3BP2 DDX5 ARHGEF9 OCLN VAPB KDM1B OAT GFPT2 SF3B1 MARF1 SOBP CELSR3 GORASP1 CNOT1 CDC37L1 FAT3 PRAF2 TRAPPC11 SLC1A4 SLC7A11 WBP4 ARL8B NOVA1
EMC1 SMARCA2 DHX8 CAND1 RAB5B CLIP1 ADIPOR2 RIOK2 RELL1 ENSG00000289697 PSME4 FDX1 DTNA ARPP21 FIG4 ZEB2 S100A14 RER1 ACBD3 MALSU1 EML5 B4GALT6 ATP2B1 SUPT5H ENAH
CADPS2 ABHD4 DTWD1 TTLL11 TLCD4-RWDD3 SIK1 FAABTP UBQLN1 CAMTA1 PAM R3HDM1 WNK1 ALDH18A1 CHD4 NCOA2 EXT2 CSE1L IRF2 NSF MATR3 MEF2C SRRT SELENOT RPE TMEM248
NCEH1 TGFBR1 TBCK DCUN1D4 PYGB PCSK1 SMIM3 GRIA2 GNA13 PTGES3 DGKH CDC6 RNF20 SIAH1 DMXL1 ANAPC10 FAM168B DDX46 ARIH2 PEX7 TRPM7 TAPT1 DUSP11 UGT8 PCDH17
TUG1 GART ELK3 BTBD10 UBR2 CNTNAP1 PDHA1 ANKRD44 VCPIP1 DCAF6 ANKRD11 AGO3 NUB1 SPPL2A MAP3K9 HNRNPD ATXN7 SMURF2 GDPD5 ABCF1 SMG1 PSMA6 TATDN1 TCP1 GAPVD1
QTMAN EPHA3 VEZF1 GPM6A LAMA4 SLC44A1 PAPSS1 UBE2Z ELF1 SCFD2 YIPF4 XPO7 PBX3 IGF2R TCAIM TUBGCP4 MITF ATP1A1 EED TMED7 CDYL DIAPH2 SPTAN1 KMT2E ATXN2
SMAD1 NUP210 L1CAM SNX4 TFB1M BIVM-ERCC5 ENSG00000258790 EP300 PRP4K MRPS35 USH2A WSB1 ANKRD1 LEMD3 TSR1 ADAM22 CDC42BPB RFX3 SMAD4 BMP2 SUPT6H WDR7 RAB18 PSMC1 ATRX
BMAL1 HCN1 RIMS2 SLC33A1 MAP3K3 ENSG00000285382 ZBTB4 BCAS4 USP31 SLC7A14 HNRNPH2 CORO7-PAM16 ACOT9 LYST PSMD14 CFH CAPZA1 RBM39 PLS3 EVI5 GYG1 PPP1R3C SEMA6D CMIP XRN2
CAD SEPTIN7 API5 FOXA1 AGO1 ZBTB20 SEC23B GMNN

Targets supported by HITS-CLIP, PAR-CLIP (10):
ARFGEF1, BAZ1A, DYNC1H1, FLNA, GLS, ITGB4, PIAS1, PRPF8, RAD23B, SPTBN1

Targets supported by PAR-CLIP (70):
AURKB BPNT2 BRD8 CAV1 CDH1 CLTC DAG1 DCAF5 DVL1 DYM EIF2AK4 ELAVL1 EVC FAM168A FNBP1 FURIN GRN HSPA8 IPO9 IQGAP3 KANSL1 KDM6B KIAA1143 KMT2D KPNA6
LAMA2 LRP1 MAF1 MGAT5B MOB1A MTRNR2L4 MUC5B MYH9 NDST2 NDUFS6 NDUFV1 NF2 NHSL1 NUP93 ORMDL1 OTUD4 PABPN1 PANX1 PCSK6 PPP6R1 PRDX4 PROSER1 PRSS8 PTPN11 RACK1
RAD54L2 RAE1 RNF138 RPL13A RPL30 SCAF1 SLC39A1 SLC39A7 SMURF1 STOX2 SUMO2 TNC TNRC6A TOP2A UBAP2L UBE2I VDAC2 WBP2 ZFHX4 ZNFX1
